Organism: Homo sapiens
Source: miEAA, NPInter precursor

microRNAs (1):
- hsa-mir-411

microRNA set: RAD51AP1
